# MTERF2 (mitochondrial transcription termination factor 2)

Organism: Homo sapiens
Source: ChEA3 tissue library, all tissues
Content: genes co-expressed with the factor in samples of this tissue

Co-expressed genes (300):
LRRC74BNL, AD000091.3, RP11-29O6.2, SLC25A6P2, MMP23A, RP11-543B16.2, RPS20P14, RPL23AP16, RP11-485M7.1, SLC25A26, MMP23B, RPS4XP8, PMM1, RPL9P31, KIR3DX1, RPS6P16, UBBP2, RP11-296O14.1, TPT1P12, TMEM200B, RP11-112N23.1, RP1-159A19.3, RPL36AP15, BOLA1, TPT1P4,
RP11-397P13.7, YTHDF2P1, RPS7P8, RP11-524O24.2, MBOAT4, RPL37P6, RP11-67P15.1, RPL7AP6, RPS7P7, RPL29P25, MRPS18B, RPL26P37, AC093698.1, RPL6P29, RPL23AP96, COX4I1P2, CTB-88F18.3, EDC3, RPL5P29, RPL23AP75, KB-1582A10.1, RPS4XP7, CLIC1, CTD-2248H3.1, RP11-462L8.2,
CARM1LP, RPL23AP55, HLA-J, RP11-851M3.1, PANK2, RPS4XP1, FAM86EP, TMEM128, ZNF859P, RP11-262D11.2, RP11-85G20.2, FLJ42102, AC005086.3, CADPS, RPS7P1, RP11-630I5.1, KIAA0319, RPL5P8, ATP5F1EP2, TMEM39A, RP11-5A11.1, RP11-75A9.3, VAPB, RPL23AP77, RP11-345J4.6,
TRAPPC2B, CTD-2192J16.20, KRTCAP2, RP11-864G5.1, CAMK2D, ZNF623, SYNE4, PEX19, AC012513.4, CTD-2010I16.1, AC000089.3, DGKB, KRT19P2, CFAP299, ARIH2OS, RSPO2, MRPL34, PEMT, MLIP, RP11-157F20.1, SCG5, HS6ST3, EEF1DP3, RPS4XP11, AC079834.1,
RPS7P11, RP11-456N14.6, CNNM1, CPLANE1, KL, RP11-392P7.1, RFX6, MMUT, ZSCAN5A, SCG2, UNC79, RP4-669P10.19, GCG, TMED4, NAA25, RP11-9J18.1, THUMPD1, RAB3IP, RP11-589F5.4, RPL23AP32, LRRC40, PRR34, C2CD4A, RPL7AP31, RP11-367O10.1,
EOMES, ELAPOR1, PARP16, ENAM, G6PC2, RNPC3, ELP3, PBOV1, RGS3, NEK1, RPL3P2, TTR, AC096775.2, ZNF322P1, SLC7A2, ATG4C, RIN2, MRPL19, ABCA5, SLC5A2, RP11-306K13.1, TM4SF4, PRRT3, PCDH17, PFN1P1,
AC017035.2, SUMO2P14, RP11-146N23.1, TBCC, RUVBL2, SIM1, SMPDL3B, RPL5P23, SCG3, RPL36AP43, SYNGR4, PCSK1, LAMTOR5, ZNG1B, TSPYL1, ZDHHC8BP, RP11-460G11.2, PACRG, RP11-621K7.1, RP11-312B8.2, BBLN, ZNF91, MYO5C, RPS15AP12, AP006285.1,
AP006285.2, SAR1B, BBS2, MTND2P12, RAX2, MYSM1, PTPRN, SUOX, TK2, GORASP1, FAP, RP11-290O12.1, GABARAPL2, FTLP1, TSPAN31, ZNF33A, MON2, OR11N1P, GFM1, TRIM67, AC005480.1, EPM2AIP1, MRPL38, RP11-730A19.5, RP11-1070B7.1,
MED31, CDK4P1, RAD17, CSNK1A1, UBE2L2, RP11-65B7.2, SGCE, TTC3, ICA1L, ABHD11, SSR4, MTMR7, DPY19L2, ZNF624, THNSL2, GSTM3P1, RGS17, RP11-169L17.3, EEF1A1P24, HUS1, SEC31A, THAP2, AC008565.1, GAD2, CDC42BPA,
VPS41, PCSK2, IFT88, SLC30A8, SLX4IP, EXOSC6, BEX1, RAB3B, FGFBP2, CHGB, CTB-33G10.1, VPS39, RP11-646I6.3, RP11-83A24.1, AC008072.1, ANGPTL5, NT5DC3, SNX13, RPL21P104, WRAP73, BACE1, AL365202.1, PIBF1, NKX2-2, TUBGCP5,
RP11-628J14.1, NDUFA12, SLC50A1, LONP2, DNAJC12, SELENOT, AC011742.3, RPL3P7, AP1B1P1, SMAD9, MRPS25, LLPH, ZNF252P, FXYD6, GABARAP, TTC39A, GCGR, VEZT, ZNF605, NEUROD1, SRPRB, LARP4B, RP11-15E18.5, GSTO2, RP11-211A18.1,
SNRNP35, BPHL, TMEM263, GATAD1, ATP6V1G1, RLIMP1, NFE2L3P1, TFAP4, SMIM22, ELL2, PPIP5K2, DHDDS, NABP2, EPB41L5, KCNMB2, CHP1, SEC11C, RAB11A, METTL25, RIMS2, SLC25A27, HMBOX1, RP4-635E18.9, C3orf49, SLC22A25
